hsa-miR-5096
Homo sapiens, Harmonizome dataset TargetScan Predicted Nonconserved microRNA Targets

Link: http://www.targetscan.org/cgi-bin/targetscan/vert_70/targetscan.cgi?mirg=hsa-miR-5096
Set type: microRNA
Association: target gene-microRNA associations predicted using nonconserved miRNA seed sequences
Measurement: association by computational motif search

Genes (705):
COL6A5, LYZ, GUCY1A1, PNO1, TRAPPC11, TMEM70, ZNF345, ATF7IP, HOXA4, LGR4, OXT, NOCT, ZNF365, DCK, OCLM, CFLAR, LY9, PGP, TMEM141, TAS2R20, RRN3, LRCH1, SLC26A3, ATAD2, VIRMA,
BMPER, COL9A3, UGT2A3, CCDC146, ORAI2, ZNF248, DEPDC4, RNLS, TXNDC11, GPHRA, PGM3, TOPORS, TRIM51, KIF14, PRKRA, CEP76, HUNK, C20orf202, NAPEPLD, DUSP8, PGM2, ZNF675, ZNF568, C1QTNF9, METTL21A,
EVC, ARID1B, RCOR3, GJA1, TADA2A, OR2H1, AKAP9, PPCS, ARHGEF6, SRSF12, FREM1, TMED7, PKP4, ARL5A, AHI1, CLHC1, TCTA, CRISP3, OTOA, HAO1, TAC1, CAPRIN2, HNRNPA0, ACER2, RNF5,
GNA14, METTL9, SYNCRIP, ALG6, UTRN, KDM4C, DNAJA4, DAP3, LY75, PGPEP1, NUDT12, GTPBP8, ACOT13, HSF2BP, VPS50, TMC7, CD2BP2, EZH1, TRAF3IP3, IL18, DNM1, DNAJC25, TP73, AK2, MTHFD2,
IQCC, IL17A, C17orf78, ZNF236, LIMS1, HERPUD1, COPRS, CHD8, TRIM55, AADACL4, ZNF605, TMEM170A, ITGA2, SUPT4H1, LINC02872, BEND7, MSX2, GADD45A, TMPRSS2, MGAM, MGAT4A, RPS6KC1, GLDN, ATP6AP2, GPHRB,
SRGAP1, FAT3, CRCP, GASK1B, ALDH9A1, ZNF493, ZNF430, ZNF322P1, PLCXD1, CATSPER2, PLCD4, PEX19, CCDC141, NTSR1, LRIT2, SNX15, ZMYND11, CAMK1D, TRDMT1, BARHL2, C15orf40, ACYP2, PNPLA1, HRK, KLHL8,
CHMP2B, ZNF770, FPGT-TNNI3K, KCNK10, FOXM1, UTP14C, BEND4, IFRD1, RRAGD, PTCH1, TAOK1, FGD4, LMOD3, FGD2, STAT5B, ZZEF1, AKAP17A, THAP6, CBR4, TCHP, ZNF322, SLC30A9, MKRN3, ZNF549, SMPD1,
ABCB5, MLH3, AOC3, BORCS7, TNNI3K, PAFAH1B2, MAVS, RAD50, CHN2, HTRA2, CYP4F2, NYX, SLK, CYLC2, KCNA1, ZNF197, C22orf39, ELP3, ADRA1D, FLT1, IFNK, MACROD2, FGD5, KRTAP12-1, KRTAP12-2,
ADAM10, NEK7, CLNS1A, SLC7A13, ZNF280B, CXorf38, NME6, SUB1, LARS1, ZNF548, JCHAIN, NT5C3A, GOSR2, APOBEC2, TDRD10, MAPK1IP1L, HDX, TNRC6C, SACK1A, CTXN2, DCAF4L2, IFT74, ZFP28, FILIP1L, AHCTF1,
SERPINB13, SYK, PIKFYVE, LIMD1, TBC1D4, ZNF706, GPR83, MIGA1, DNAL1, TIGIT, PTGER3, KLKB1, DDX60, ZFP1, COG7, POT1, PTPN2, SERPINA1, GINS4, RHBDL2, SH3BGRL2, MED6, MCPH1, PARD6B, EDEM3,
DNAH5, CCNE2, ZNF714, NES, TBXT, DGKB, HGF, NFKBIA, SPTY2D1, TSEN2, NCKAP5L, ZNF277, C2orf15, GABRP, ZNF140, DNAI7, ABHD17C, AMMECR1, NAP1L1, SHISA9, LIG4, TECPR2, SPMIP4, ZNF75D, ANKRD13C,
PMEPA1, KIAA1549L, SRD5A3, COPS4, CDCA4, STOM, LCP1, WNT2, ANO7, ZFAND4, AS3MT, ELL2, EEF1AKMT2, RFWD3, DTWD1, KRTAP5-10, CBLIF, VAV3, PDE1C, KRT71, IAPP, SRPK1, POLR3B, KDM5A, MPP7,
CHGA, HMGN1, ADAMTSL4, RBM3, ZNF234, RAD51B, MINAR1, IL17RD, SASH1, ENGASE, RPAIN, ZNF441, GOLT1B, PCDHAC1, NCAM2, VPS53, STAR, WSCD1, CPT2, SDR42E1, NR3C1, COL9A2, WDR37, DNPEP, FHIP2A,
TMOD3, NDUFAF4, TMOD1, RNF148, PCLO, MYO5A, PRR32, ZNF517, NAP1L4, ANGPTL1, ELOVL4, CILP, ELOVL7, SIGLECL1, MOSPD2, TMEM25, ARPC1A, DMBT1, ZC2HC1A, YWHAG, ZNF287, ZNF431, DDX21, NUSAP1, NUDT11,
SBDS, PAGR1, CHST12, SCARA5, EML2-AS1, ZNF614, HERC3, TLCD4, CNTNAP5, PRR11, NPPB, ESYT3, GAPDHS, ZNF426, TECPR1, TRIM72, ZNF669, ARHGEF12, MFSD11, SMARCA1, ZIM3, PRDM14, FRMD4A, CBL, GPRC5B,
NFATC2IP, DNAJB3P, AMDHD1, PADI3, FKBP14, CACYBP, LINC01588, ALKAL2, CORO2A, DDX51, CPM, CYP2W1, GCG, ANO1, LARP1B, CAB39L, ABLIM2, EXOC5, CCDC3, PPFIBP1, NCAPG, UBR2, FBXO32, SMYD4, JHY,
TRMT10B, ALKBH4, ANKRD45, HEATR5A, MTHFD2L, RNF144A, PRSS23, ATG13, LIAS, MPV17L, GPR65, ZNF785, MGST2, DUOX2, ABHD11, FCGR3B, PPM1K, FCGR3A, FAM228B, BRWD1, ARSK, GREB1, PAPOLG, KAAG1, DCP2,
PTGFR, PABIR3, L3MBTL4, RAN, CFAP74, VPS33A, PDHX, PRR5L, FBXL13, ADH7, TMPO, LSMEM1, SFTPB, DNAJC27, ZNF551, HCFC2, ZBED8L, MTHFD1L, SAMD7, VSTM4, CCDC14, GON4L, TIRAP, GLTP, PKP1,
TMEM156, GIPC3, BHLHE22, ANKRD36B, NFATC1, GCSAML, GNL1, DKK2, SRSF11, PPARGC1A, ACSS3, TMEM87A, UFM1, NOLC1, RAB42, ZNF146, ANO3, MACF1, SIX4, TMEM38A, SMIM14, PRDM16, LILRB1, GRIPAP1, IL13RA1,
ZNF716, HHLA2, GTF2H2, SLC44A4, SPN, PKHD1, DEFB132, TAF4B, FGFR2, CSF2RA, RMND1, MTRNR2L4, JMJD6, SLC22A9, MCMDC2, STON1, CABP5, MREG, KRIT1, KHDC4, RAB3D, KRTAP5-11, FAM110C, ZNF781, ZNF766,
RPL7L1, TTL, INIP, DMAC2L, TCAP, GOLGA2, GOLGA4, COX18, HS2ST1, MBNL1, GMEB1, BHMT2, EEF1A1, SLC18A2, TEX28, ZNF331, FBXO48, GPR39, RASSF8, ZNF853, SUGT1, C1orf210, TGFBR1, YOD1, KRTAP5-2,
PAG1, SPIDR, CYP3A4, CD53, GLB1L, SSTR2, SLC71A2, UBE2F, ROBO2, LAMC2, SLC50A1, PIWIL2, WDR77, IQCH, LIN52, RIF1, HM13, PBLD, CTSZ, ALG2, XKR7, SERPINB9, MPPED2, PHAX, IFT22,
HSH2D, PRRG4, CCND2, CYP4F3, FGB, C14orf119, FRYL, PAN2, LAMTOR3, ARHGAP18, VSIG10, OAT, NCR3LG1, LCORL, QNG1, RIMS2, ZNF625, CSAD, GTF2H2C, SLC66A1, FUT9, STARD4, SRFBP1, MRAP, FAM184B,
HDAC2, USP54, RASSF6, QRSL1, ATAD3C, RFX7, GATC, GABRB3, RSL1D1, CD68, SH3RF1, ILRUN, TSHR, PURG, SEPTIN6, QPRT, EXO5, MYCBP, NYAP2, AKAP7, TCEANC2, DDRGK1, PRAP1, ECT2, PLEKHG2,
DDB1, RBM4, REL, IFI27, KAT2B, FUT2, ZNF397, NLRP12, KCNA3, EIF2S1, KIAA1191, ZNF841, KLHL34, HSPA5, NBEAL1, NMNAT1, MYO3B, GLO1, NEMP1, MOG, MTRF1L, MRPS33, TMC5, LRG1, PCBD1,
TMEM41A, ITPK1, TASL, PTGDR, FADS6, USP6NL, TLR10, SLC4A8, FUT6, ZNF317, TMEM267, IRF2BPL, AP3M1, ZSWIM7, TANGO6, TADA2B, CCL8, SCML4, PPM1A, HNRNPLL, RBM14-RBM4, PRELP, KCTD20, SAR1B, NR4A3,
ADRB1, TMPRSS7, UGT1A10, IFT57, TSTD3P, ALDH8A1, EFEMP1, SLC36A2, ROR2, KLB, NUP43, CNNM2, DGKG, FAM234B, MIMS2, UGT1A6, UGT1A5, UGT1A4, DLX6, UGT1A9, UGT1A8, SIRPB2, C5orf24, ZNF20, UGT1A7,
GCLM, LAX1, POLR2M, ZIC5, TXNDC5, ZNF578, UGT1A3, UGT1A1, GCOM1, TRIP11, OLFM4, METTL2B, TTLL3, USP12, LINC02902, LGR5, PALM2AKAP2, PEDS1-UBE2V1, ARPC4-TTLL3, SFMBT1, PHKB, UBE2V1, HOXA1, CEP19, PALLD,
THUMPD3, DNASE2, SLC67A2, ZSCAN23, PRELID2
